# N-Benzyllinoleamide

Organism: Homo sapiens
Source: Probes & Drugs

Targets (4):
- CNR1 (cannabinoid receptor 1): cellular pActivity 6.32
- FAAH (fatty acid amide hydrolase): biochemical pActivity 4.97; cellular pActivity 5.39
- CNR2 (cannabinoid receptor 2): cellular pActivity 5.39
- EPHX2 (epoxide hydrolase 2): biochemical pActivity 6.81
